Organism: Homo sapiens
Source: Gene Ontology annotations
Aspect: biological process
Evidence codes: IEA electronic annotation; ISS sequence or structural similarity

Genes annotated directly (3):
- TNFRSF1A (TNF receptor superfamily member 1A): involved in, ISS (occurs in aortic valve; part of aortic valve development); ISS (occurs in pulmonary valve; part of pulmonary valve development); IEA
- TNFRSF1B (TNF receptor superfamily member 1B): involved in, ISS (occurs in aortic valve; part of aortic valve development); ISS (occurs in pulmonary valve; part of pulmonary valve development); IEA
- NOTCH1 (notch receptor 1): involved in, ISS (results in morphogenesis of aortic valve; part of aortic valve morphogenesis; positively regulates endothelial cell apoptotic process); ISS (results in morphogenesis of pulmonary valve; part of pulmonary valve morphogenesis; positively regulates endothelial cell apoptotic process); IEA

Further genes annotated to more specific terms (1):
- PML (PML nuclear body scaffold)

GO term: positive regulation of apoptotic process involved in morphogenesis
Any process that activates or increases the frequency, rate or extent of apoptotic process involved in morphogenesis.
Identifier: GO:1902339
Synonyms: up regulation of apoptotic process involved in morphogenesis; up-regulation of apoptotic process involved in morphogenesis; upregulation of apoptotic process involved in morphogenesis
Parent terms: is a positive regulation of apoptotic process involved in development
Regulates: positively regulates apoptotic process involved in morphogenesis
Child terms with annotated genes: positive regulation of apoptotic process involved in mammary gland involution (1)
